Set: GOBP_REGULATION_OF_PROTEIN_CATABOLIC_PROCESS
Species: Homo sapiens
Database: MSigDB 2026.2.Hs, GO biological process
Description: regulation of protein catabolic process
Exact source: GO:0042176

Members (406):
ABCA2, ADAM8, ADAM9, ADGRB1, ADRA2A, ADRM1, AGAP2, AKT1, ALAD, AMER1, ANXA2, APC, APOE, APP, AQP11, ARAF, ARHGAP5-AS1, ASB11, ASB5, ASB9, ATG7, ATP13A2, ATP5IF1, ATRAID, ATXN3,
ATXN3L, AXIN1, AXIN2, AZIN1, AZIN2, BAG2, BAG5, BAG6, BARD1, BBS7, BCAP29, BCAP31, C4BPA, C4BPB, CAMLG, CAV1, CAV3, CBFA2T3, CBX4, CCAR2, CCDC22, CCDC6, CD81, CDC20, CDC20B,
CDH1, CDK1, CDK2, CDK5RAP3, CDKN1B, CDKN2A, CEBPA, CENATAC, CHEK2, CHMP6, CLU, COMMD1, COP1, CREBRF, CSNK1A1, CSNK1D, CSNK1E, CSNK2A1, CSNK2A2, CSNK2A3, CSNK2B, CST3, CTSA, CTSC, CUL4A,
CYP51A1, DAB2, DAB2IP, DACT1, DAOA, DCAF1, DDA1, DDB1, DDRGK1, DESI1, DET1, DMWD, DNAAF4, DNAJB2, DTL, DVL1, ECSCR, EEF1A1, EEF1A2, EGF, EGFR, EGLN2, EIF3H, ELOB, EZR,
F8A1, F8A2, F8A3, FAF1, FBXL20, FBXO2, FBXO32, FBXW7, FBXW8, FHIT, FLNA, FMN2, FMR1, FOXF2, FOXO1, FURIN, FZR1, GABARAP, GABARAPL2, GBA1, GFAP, GGA3, GIPC1, GLMN, GNA12,
GPC3, GPX1, GSK3A, GSK3B, HAMP, HECTD1, HERPUD1, HFE, HGS, HIPK2, HMGCR, HSP90AA1, HSP90AB1, HSPA1A, HSPA1B, HSPA5, HSPBP1, IDE, IFNG, IKBKG, IL10, IL1B, INS, IRAK3, KAT2A,
KAT2B, KCNE2, KEAP1, KLHL40, L3MBTL3, LAMP3, LAPTM4B, LAPTM5, LATS1, LDLR, LRP1, LRP2, LRRK2, MAD2L1, MAD2L2, MAP1A, MAPK9, MARCHF2, MARCHF7, MDM2, MDM4, MGAT3, MIR128-1, MIR181B1, MSN,
MTOR, MYLIP, N4BP1, NDUFA13, NEDD4, NEDD4L, NELL1, NEURL3, NFE2L2, NKD1, NKD2, NOP53, NOS2, NQO1, NRDC, NSF, NUB1, NUDT15, NUPR1, OAZ1, OAZ2, OAZ3, ODC1, OGT, OPHN1,
OSBPL7, PABIR1, PABIR2, PABIR3, PACSIN3, PANO1, PAQR3, PARK7, PCSK5, PCSK9, PDCL3, PHB1, PHF20L1, PIAS1, PIN1, PINK1, PKD1, PLK1, PLK2, PLK3, PML, PPEF1, PPP2R3A, PRICKLE1, PRKACA,
PRKCG, PRKN, PRMT6, PSEN1, PSMA1, PSMA2, PSMA3, PSMA4, PSMA5, PSMA6, PSMA7, PSMA8, PSMB1, PSMB2, PSMB3, PSMB4, PSMB5, PSMB6, PSMB7, PSMC1, PSMC2, PSMC3, PSMC4, PSMC5, PSMC6,
PSMD1, PSMD10, PSMD11, PSMD12, PSMD13, PSMD14, PSMD2, PSMD3, PSMD4, PSMD6, PSMD7, PSMD8, PSME1, PSME2, PSME3, PSME3IP1, PSMF1, PTEN, PTK2, PTK2B, PTPN3, PYHIN1, QRICH2, RAB7A, RACK1,
RAD23A, RAD23B, RBX1, RCHY1, RDX, RFPL1, RGP1, RHBDD1, RHBDF1, RIC1, RILP, RNF128, RNF139, RNF180, RNF185, RNF41, RNFT1, RNFT2, ROCK1, RPL11, RPL23, RPL5, RPS7, RYBP, SACK1D,
SEC22B, SEM1, SERPINB12, SET, SF3B3, SGSM3, SGTA, SH3D19, SH3RF2, SIK2, SIRT1, SIRT2, SIRT6, SMAD3, SMAD4, SMAD7, SMURF1, SNCA, SNF8, SNRNP70, SNX1, SNX12, SNX3, SNX33, SNX9,
SOCS4, SOCS5, SORL1, SOX17, STK33, STUB1, STX5, STYX, SUMO1, SUMO2, SVIP, TAF1, TAF9, TF, TGFB1I1, TIMP1, TIMP2, TIMP3, TIMP4, TIPARP, TLK2, TMEM259, TMEM9, TMF1, TMTC3,
TMX1, TNF, TNFAIP3, TNFRSF1B, TNFSF12, TRAF7, TREM2, TRIB1, TRIB2, TRIB3, TRIM32, TRIM39, TRIM40, TSPAN15, TSPAN17, TSPAN5, TTC36, UBB, UBE3A, UBQLN1, UBQLN2, UBQLN3, UBQLN4, UBR3, UBXN1,
UBXN2A, UCHL5, UFL1, UFSP2, USP13, USP14, USP19, USP25, USP26, USP38, USP5, USP7, USP8, USP9X, VCP, VGLL4, VIP, VPS11, VPS28, VPS35, WAC, WDR20, WDR91, WNT5A, XBP1,
XPO1, ZDHHC2, ZER1, ZNF268, ZNF418, ZYG11B
